GO term: vasopressin receptor activity
Species: Canis lupus familiaris
Database: Gene Ontology annotations
Description: Combining with vasopressin to initiate a change in cell activity.
Identifier: GO:0005000
Parent terms: is a G protein-coupled peptide receptor activity
Aspect: molecular function
Evidence codes: IBA biological aspect of ancestor; IEA electronic annotation; ISS sequence or structural similarity

Genes annotated directly (7):
- NPSR1 (neuropeptide S receptor 1): enables, IEA
- INPP5K (inositol polyphosphate-5-phosphatase K): enables, IEA
- NLRP6 (NLR family pyrin domain containing 6): enables, IBA; IEA
- AVPR2 (arginine vasopressin receptor 2): enables, IEA; IBA; ISS
- OXTR (oxytocin receptor): enables, IEA; IBA
- AVPR1A (arginine vasopressin receptor 1A): enables, IEA; IBA
- AVPR1B (arginine vasopressin receptor 1B): enables, IEA; IBA
